Set: RNA polymerase II core binding (GO:0000993)
Species: Caenorhabditis elegans
Database: WormEnrichr library Coexpression Predicted GO Molecular Function 2018
Set type: genes predicted for the term from their co-expression with genes already linked to it

Genes (49):
act-2, adr-2, apc-11, ari-1.2, asp-19, bub-3, C55A1.1, ccch-5, cdk-1, cdl-1, ceh-39, crn-1, cyb-1, dscc-1, eme-1, F56F11.4, flh-1, htz-1, K08E4.2, lin-53, lin-54, mcm-10, mei-1, mys-1, orc-2,
pap-1, pcn-1, pmlr-1, pold-2, pri-1, prp-40, ran-1, rfc-1, rfc-2, rfc-3, rpa-1, rpa-2, rsp-6, sna-1, snrp-3, ssup-72, sut-6, szy-5, T07F10.3, taf-12, tba-1, tsp-12, wdr-5.1, zen-4
